# TBL1XR1

Organism: Homo sapiens
Source: miEAA, NPInter precursor

microRNAs (16):
hsa-mir-411 hsa-mir-320a hsa-mir-194-2 hsa-mir-30c-1 hsa-mir-98 hsa-mir-137 hsa-mir-196a-2 hsa-mir-6838 hsa-mir-107 hsa-mir-6766 hsa-mir-210 hsa-mir-32 hsa-mir-29c hsa-mir-448 hsa-mir-6807 hsa-mir-216b
